# PANC0403

Organism: Homo sapiens
Source: Harmonizome dataset CCLE Cell Line Gene Expression Profiles
Set type: cell line
Association: gene-cell line associations by differential expression of gene across cell lines
Measurement: gene expression by microarray

High expression (107):
DLG1, GALNT5, C1orf116, ELF5, SLC26A9, LINC00208, KCNG2, ARL4D, BPIFB6, EHF, CLIP4, MSLN, TDRD1, EZR, TGM2, AP2B1, AFAP1-AS1, GASK1A, EHBP1, LEMD1, CCN6, GJB4, PTK6, STRA6, CLOCK,
SMCP, KLK6, UBA6, PRSS22, SULT2B1, LGR6, METTL27, FUCA1, SERPINB5, MCFD2, RFPL2, INSIG2, GRPR, MBNL2, PLAC1, CST6, ANO1, KRT81, RBM12B-AS1, SCEL, KLK5, DOCK9, WFS1, TOP1, PMEPA1,
ODR4, ZBED2, SLC2A1, ZDHHC6, RAP1GDS1, ARFIP1, ASAP2, C1GALT1C1, DNAJB1, SLCO1B3, MIEF2, DNAJB14, ZDHHC20, HYAL1, ADAM9, KRTAP9-9, RBP1, CDC42BPA, ITCH, MBOAT2, FRMD8P1, DTX2, ZDHHC9, AP1S3, CLDN4,
MAPRE1, ASPM, GPRC5A, RACGAP1, ARHGEF38, CCDC186, SLC15A1, NET1, HERC3, PPBP, RPL10, TEX47, ANXA11, CLDN9, KLK8, BCL2L15, DDX6, COL13A1, VRK2, OR10H3, ATF6, TSPAN1, CXCL5, CACNG6, CENPE,
AURKA, MMP7, STEAP2, TMBIM1, CIART, NIT1, PHACTR3

Low expression (80):
GCDH, ZNF584, TRIM54, ZNF75A, FIZ1, INPP5E, STK35, RAPGEF1, P2RX3, C19orf12, MAML1, FEM1A, INTS15, ZNF8, IFT122, PIH1D1, CNTN5, SEPTIN7P2, DRD4, MAU2, TSC1, GOLGA3, KLHL32, RBM15B, ANKRD40,
FAM53C, ZFP69B, PRR12, DNAJC25, NEU1, TBC1D13, PRRT1, ZNF346, TRIM26, EP400, SAFB2, EVL, TRIM41, NISCH, PHPT1, SETD1A, ADGRL4, ELOF1, RPGR, MUM1, ABL1, ISCA1, WDR5, IP6K1, NDUFAF6,
MAVS, CHERP, UBQLN2, DPH7, CILK1, LOC400958, SND1-IT1, KDM3B, AKAP17A, SFTA3, CYB561D1, CABIN1, SH3GL2, CD81, ZNF45, LYRM7, ZNF562, ZC3H4, ZNF446, TFDP2, ODF2, NOVA2, RNF14, RNF216, SAP30L,
PDCD2, POGLUT1, CDK13, ADAMTSL5, CREBBP
